# Anemia, Iron-Deficiency

Organism: Homo sapiens
Source: Harmonizome dataset CTD Gene-Disease Associations
Set type: disease
Association: gene-disease associations by manual literature curation
Measurement: association by literature curation

Genes (79):
SLC11A2 TMPRSS6 TFRC SOD1 HSPA1A UGT1A6 GSK3B CAT MPO CCND1 IFNG NFKB1 SNCA CASP3 HMOX1 TNF NOS2 SOD2 CCL3 PTGS2 GCLM IL1B CCL2 BCL2L1 RELA
TXN2 TF ALB NFKBIA BAX CYP1A1 EGR1 SRC IL1A SLC22A7 GSTT1 CBS PARP1 DDIT3 UGT1A10 AKT1 RHOB LOX IL10 SLC22A9 UGT1A1 ICAM1 ABCB1 GPX1 GPX2
EIF3A CYP2E1 CTNNB1 GH1 LEP CCND3 CASP8 NQO1 PPARG IKBKB HSPA5 COL1A1 GPT CD44 IGF1R TIMP2 GSTM1 CYCS VEGFA APP PCNA GCLC ALDH2 STAT3 FAS
BCL2 IL2 EDN1 TNFRSF1A

Link: http://ctdbase.org/detail.go?type=disease&acc=MESH:D018798
